Organism: Homo sapiens
Source: miEAA, NPInter mature

microRNAs (125):
hsa-miR-101-3p, hsa-miR-106a-3p, hsa-miR-106b-3p, hsa-miR-1245a, hsa-miR-1248, hsa-miR-125a-3p, hsa-miR-125b-5p, hsa-miR-1269a, hsa-miR-1270, hsa-miR-129-2-3p, hsa-miR-1290, hsa-miR-1301-3p, hsa-miR-130a-3p, hsa-miR-130b-3p, hsa-miR-1323, hsa-miR-1324, hsa-miR-135a-3p, hsa-miR-139-3p, hsa-miR-140-3p, hsa-miR-142-3p, hsa-miR-146a-3p, hsa-miR-146b-3p, hsa-miR-150-3p, hsa-miR-155-3p, hsa-miR-15a-3p,
hsa-miR-15b-3p, hsa-miR-16-1-3p, hsa-miR-16-2-3p, hsa-miR-17-3p, hsa-miR-188-3p, hsa-miR-195-3p, hsa-miR-205-3p, hsa-miR-2054, hsa-miR-20a-3p, hsa-miR-20b-3p, hsa-miR-216a-3p, hsa-miR-223-3p, hsa-miR-24-2-5p, hsa-miR-25-3p, hsa-miR-26b-3p, hsa-miR-299-3p, hsa-miR-29a-3p, hsa-miR-301a-3p, hsa-miR-301b-3p, hsa-miR-3065-3p, hsa-miR-30c-1-3p, hsa-miR-30c-2-3p, hsa-miR-31-3p, hsa-miR-3121-3p, hsa-miR-3130-3p,
hsa-miR-3133, hsa-miR-3146, hsa-miR-3152-3p, hsa-miR-3156-5p, hsa-miR-3164, hsa-miR-3174, hsa-miR-3183, hsa-miR-32-3p, hsa-miR-338-3p, hsa-miR-33a-3p, hsa-miR-345-5p, hsa-miR-363-3p, hsa-miR-367-3p, hsa-miR-369-3p, hsa-miR-374a-3p, hsa-miR-374b-3p, hsa-miR-376c-3p, hsa-miR-378a-3p, hsa-miR-378b, hsa-miR-378c, hsa-miR-409-3p, hsa-miR-410-3p, hsa-miR-422a, hsa-miR-424-3p, hsa-miR-4256,
hsa-miR-4266, hsa-miR-4275, hsa-miR-4302, hsa-miR-4317, hsa-miR-450b-3p, hsa-miR-454-3p, hsa-miR-466, hsa-miR-497-3p, hsa-miR-501-3p, hsa-miR-503-5p, hsa-miR-518a-3p, hsa-miR-519d-3p, hsa-miR-526b-3p, hsa-miR-527, hsa-miR-544a, hsa-miR-548a-5p, hsa-miR-548b-3p, hsa-miR-548c-3p, hsa-miR-548d-3p, hsa-miR-548h-5p, hsa-miR-548i, hsa-miR-548j-5p, hsa-miR-548o-3p, hsa-miR-548w, hsa-miR-559,
hsa-miR-561-3p, hsa-miR-569, hsa-miR-574-3p, hsa-miR-582-3p, hsa-miR-589-3p, hsa-miR-590-3p, hsa-miR-593-3p, hsa-miR-595, hsa-miR-598-3p, hsa-miR-616-3p, hsa-miR-620, hsa-miR-646, hsa-miR-648, hsa-miR-651-5p, hsa-miR-654-3p, hsa-miR-655-3p, hsa-miR-664a-3p, hsa-miR-671-3p, hsa-miR-6838-5p, hsa-miR-708-3p, hsa-miR-891b, hsa-miR-921, hsa-miR-92a-1-5p, hsa-miR-92b-3p, hsa-miR-93-3p

microRNA set: PAM
